Set: epoxygenase p450 pathway
Species: Homo sapiens
Database: Harmonizome dataset GO Biological Process Annotations 2015
Description: The chemical reactions and pathways by which arachidonic acid is converted to other compounds including epoxyeicosatrienoic acids and dihydroxyeicosatrienoic acids. (Gene Ontology, GO_0019373)
Link: http://amigo.geneontology.org/amigo/term/GO:0019373
Set type: biological process

Genes (19):
CYP1A1, CYP1A2, CYP1B1, CYP2A13, CYP2A6, CYP2A7, CYP2B6, CYP2C18, CYP2C19, CYP2C8, CYP2C9, CYP2E1, CYP2F1, CYP2J2, CYP2S1, CYP4A11, CYP4F12, CYP4F2, EPHX2
